PITPNA (Homo sapiens): relations recorded in curated interaction databases

PITPNA interacts with ACP1 (BioGRID) [PMID 26344197]; BCAR1 (BioGRID) [PMID 33001583]; CASP6 (IntAct) [PMID 32814053]; CEP63 (IntAct) [PMID 31413325]; CSNK2B (IntAct/BioGRID) [PMID 21900206]; DCC (HPRD) [PMID 16244667]; EGFR (HPRD) [PMID 7761838]; FMR1 (IntAct) [PMID 31413325]; GOT1 (BioGRID) [PMID 26344197]; GTF2F2 (IntAct) [PMID 20195357]; HADH (BioGRID) [PMID 26344197]; HNRNPH1 (BioGRID) [PMID 26760575]; HSDL1 (IntAct/BioGRID) [PMID 17353931, 33961781]; HSPB1 (BioGRID) [PMID 26344197]; ISOC1 (BioGRID) [PMID 35831314]; LAMP2 (IntAct) [PMID 32814053]; LHCGR (BioGRID) [PMID 33961781]; MAPT (IntAct) [PMID 35063084]; MIX23 (BioGRID) [PMID 26344197]; MKRN2 (BioGRID) [PMID 32460013]; MLKL (IntAct/BioGRID) [PMID 17353931]; MORF4L2 (IntAct/BioGRID) [PMID 17353931]; NECAP1 (BioGRID) [PMID 26344197]; NEO1 (HPRD) [PMID 16244667]; PI4KA (HPRD) [PMID 7761838].
PITPNA interacts with PIK3C3 (HPRD) [PMID 8999962]; PITPNB (BioGRID) [PMID 33961781]; PLCG1 (HPRD) [PMID 7761838]; PLK1 (IntAct/BioGRID) [PMID 26496610]; PMVK (IntAct/BioGRID) [PMID 17353931]; RIGI (BioGRID) [PMID 32513696]; S1PR4 (IntAct/BioGRID) [PMID 28514442]; SCP2 (BioGRID) [PMID 15182174]; SH3GLB1 (IntAct) [PMID 32814053]; SIRT3 (IntAct) [PMID 19343720]; SNX3 (BioGRID) [PMID 35831314]; SSUH2 (BioGRID) [PMID 33961781]; TRIM67 (BioGRID) [PMID 36215168]; UBE2L3 (BioGRID) [PMID 26344197]; UQCRC1 (IntAct) [PMID 32814053]; VAPA (BioGRID) [PMID 26344197].